Organism: Mus musculus
Source: TFLink, small- and large-scale evidence (part 2 of 4)

Targets, continued:
Eaf2, Ear6, Ears2, Ebag9, Ebf1, Ebf2, Ebf4, Ebi3, Ebna1bp2, Ebpl, Ecd, Ece1, Ece2, Ecel1, Ech1, Echdc1, Echdc2, Echdc3, Echs1, Eci2, Ecm1, Ecpas, Ecsit, Ect2, Ect2l,
Eda, Edar, Edc4, Edem1, Edem3, Edf1, Edn3, Ednrb, Edrf1, Eea1, Eed, Eef1a1, Eef1akmt1, Eef1akmt2, Eef1akmt3, Eef1akmt4, Eef1b2, Eef1d, Eef1e1, Eef1g, Eef2, Eef2k, Eef2kmt, Eefsec, Eeig1,
Eeig2, Eepd1, Efcab11, Efcab12, Efcab14, Efcab6, Efcab8, Efcab9, Efcc1, Efemp2, Efhc1, Efhd1, Efhd2, Efl1, Efna1, Efnb2, Efr3a, Efs, Eftud2, Egf, Egfl7, Egfl8, Egln2, Egr2, Egr3,
Egr4, Ehbp1, Ehbp1l1, Ehd1, Ehd2, Ehd4, Ehhadh, Ehmt1, Ehmt2, Ei24, Eid1, Eid2, Eid2b, Eif1, Eif1a, Eif1ad, Eif1ad16, Eif1ax, Eif1b, Eif2a, Eif2ak1, Eif2ak2, Eif2ak4, Eif2b1, Eif2b2,
Eif2b3, Eif2b4, Eif2b5, Eif2s1, Eif2s2, Eif3a, Eif3b, Eif3c, Eif3d, Eif3f, Eif3h, Eif3i, Eif3j1, Eif3k, Eif3m, Eif4a1, Eif4a2, Eif4a3, Eif4e, Eif4e2, Eif4ebp1, Eif4ebp2, Eif4enif1, Eif4g1, Eif4g2,
Eif4h, Eif5, Eif5a, Eif5a2, Eif5b, Eif6, Elac1, Elac2, Elapor1, Elapor2, Elavl1, Elavl2, Elavl4, Elf1, Elf2, Elf3, Elf4, Elf5, Elk1, Elk3, Elk4, Ell, Ell3, Elmo1, Elmo2,
Elmo3, Elmod2, Elob, Elobl, Elof1, Elovl1, Elovl3, Elovl4, Elovl5, Elovl6, Elovl7, Elp1, Elp2, Elp3, Elp4, Elp5, Elp6, Emc1, Emc10, Emc6, Emc7, Emc8, Emc9, Emd, Eme1,
Eme2, Emg1, Emid1, Emilin2, Eml2, Eml3, Eml4, Eml6, Emp1, Emp3, Emsy, Emx2, En1, En2, Enah, Enc1, Endod1, Endou, Endov, Enho, Enkur, Eno1, Eno2, Eno3, Eno4,
Enoph1, Enpp1, Enpp3, Enpp4, Enpp5, Ensa, Entpd1, Entpd2, Entpd5, Entpd6, Entpd7, Entr1, Entrep3, Eny2, Eomes, Ep300, Ep400, Epas1, Epb41, Epb41l2, Epb41l4b, Epb42, Epc1, Epc2, Epcam,
Epg5, Epha1, Epha6, Epha8, Ephb6, Ephx1, Epm2a, Epm2aip1, Epn1, Epn2, Epo, Epop, Eprs1, Eps15, Eps15l1, Eps8, Eps8l1, Eps8l2, Epsti1, Erap1, Erbb2, Erbb3, Erbin, Erc1, Ercc1,
Ercc2, Ercc3, Ercc4, Ercc5, Ercc6, Ercc6l, Ercc6l2, Erg, Ergic1, Ergic2, Ergic3, Erh, Eri1, Eri2, Erich1, Erich2, Erich3, Erich6, Erlin1, Erlin2, Erln, Ermn, Ermp1, Ern1, Ern2,
Ero1a, Ero1b, Erp29, Erp44, Errfi1, Esam, Esco1, Esd, Esf1, Espl1, Espn, Espnl, Esrp2, Esrra, Esrrb, Esrrg, Esyt1, Esyt3, Etf1, Etfa, Etfb, Etfrf1, Etl4, Etnk1, Etnk2,
Ets1, Ets2, Etv1, Etv3, Etv4, Etv5, Etv6, Eva1a, Eva1c, Evc, Evi2a, Evi2b, Evi5, Evi5l, Evl, Ewsr1, Exd1, Exo5, Exoc1, Exoc2, Exoc3l, Exoc5, Exoc6, Exoc6b, Exoc7,
Exoc8, Exog, Exosc1, Exosc3, Exosc4, Exosc5, Exosc7, Exosc8, Exosc9, Exph5, Ext1, Ext2, Extl1, Extl2, Extl3, Eya2, Eya3, Ezh1, Ezh2, Ezr, F10, F2r, F2rl1, F2rl3, F3,
F8, F930017D23Rik, Fa2h, Faah, Faap100, Faap20, Fabp1, Fabp3, Fabp5, Fadd, Fads1, Fads6, Faf1, Faf2, Fahd1, Fahd2a, Faim, Fam107b, Fam110a, Fam110b, Fam114a1, Fam114a2, Fam117a, Fam117b, Fam120c,
Fam124a, Fam131a, Fam133b, Fam135a, Fam13a, Fam13b, Fam149b, Fam151b, Fam161a, Fam161b, Fam162a, Fam163a, Fam167a, Fam168a, Fam168b, Fam169b, Fam171a1, Fam171a2, Fam171b, Fam174b, Fam174c, Fam178b, Fam184a, Fam184b, Fam193a,
Fam209, Fam20a, Fam20b, Fam20c, Fam216a, Fam217b, Fam219a, Fam220a, Fam221a, Fam221b, Fam222a, Fam227a, Fam227b, Fam229b, Fam240a, Fam241b, Fam32a, Fam3a, Fam3b, Fam3c, Fam43a, Fam50a, Fam53a, Fam53b, Fam53c,
Fam72a, Fam76a, Fam76b, Fam78a, Fam78b, Fam89a, Fam89b, Fam8a1, Fam90a1b, Fam91a1, Fam98a, Fam98c, Fanca, Fancb, Fancc, Fancf, Fancg, Fanci, Fancl, Fank1, Fap, Far1, Farp1, Farp2, Fars2,
Farsa, Farsb, Fas, Fasn, Fastk, Fastkd1, Fastkd2, Fastkd3, Fastkd5, Fat2, Fau, Faxc, Fbf1, Fbh1, Fbl, Fblim1, Fbln1, Fbln2, Fbln5, Fbrs, Fbrsl1, Fbxl12, Fbxl13, Fbxl17, Fbxl18,
Fbxl20, Fbxl3, Fbxl4, Fbxl5, Fbxl6, Fbxl9, Fbxo10, Fbxo11, Fbxo15, Fbxo2, Fbxo21, Fbxo22, Fbxo24, Fbxo25, Fbxo27, Fbxo30, Fbxo31, Fbxo33, Fbxo34, Fbxo36, Fbxo4, Fbxo40, Fbxo42, Fbxo43, Fbxo44,
Fbxo45, Fbxo46, Fbxo47, Fbxo5, Fbxo6, Fbxo7, Fbxo8, Fbxw11, Fbxw17, Fbxw2, Fbxw4, Fbxw5, Fbxw7, Fbxw9, Fcer1g, Fcf1, Fcgbp, Fcgr2b, Fcgr3, Fcho1, Fcho2, Fchsd1, Fchsd2, Fcmr, Fcrl1,
Fcrl5, Fdft1, Fdps, Fdx2, Fdxacb1, Fdxr, Fem1a, Fem1b, Fem1c, Fen1, Fer, Fer1l4, Fer1l5, Fer1l6, Ferd3l, Fermt1, Fermt3, Ferry3, Fez1, Ffar2, Fgd2, Fgd3, Fgd6, Fgf1, Fgf14,
Fgf18, Fgf20, Fgf21, Fgf22, Fgf9, Fgfbp3, Fgfr1, Fgfr1op2, Fgfr2, Fgfr3, Fgfrl1, Fggy, Fgl1, Fhad1, Fhdc1, Fhip1a, Fhip2a, Fhl1, Fhl2, Fhl4, Fhod3, Fibp, Ficd, Fignl1, Fignl2,
Filip1, Filip1l, Fip1l1, Fitm2, Fiz1, Fkbp10, Fkbp11, Fkbp15, Fkbp1a, Fkbp2, Fkbp4, Fkbp5, Fkbp7, Fkbp8, Fkbp9, Flad1, Flcn, Fli1, Flii, Flna, Flnb, Flot1, Flt1, Flt3, Flt3l,
Flvcr2, Flywch1, Fmn1, Fmn2, Fmnl1, Fmnl2, Fmnl3, Fmo2, Fmr1, Fn1, Fn3k, Fnbp1, Fnbp1l, Fnbp4, Fndc1, Fndc11, Fndc3a, Fndc3b, Fndc3c1, Fndc7, Fnip1, Fnip2, Fnta, Fntb, Focad,
Fos, Fosb, Fosl2, Foxa3, Foxb2, Foxc2, Foxe3, Foxf2, Foxg1, Foxh1, Foxj1, Foxj3, Foxk1, Foxk2, Foxl1, Foxl3, Foxm1, Foxn2, Foxn3, Foxo3, Foxo4, Foxo6, Foxp1, Foxp4, Foxq1,
Foxr1, Foxred1, Foxred2, Fpgs, Fpgt, Fpr-rs6, Fra10ac1, Fras1, Frat1, Frat2, Frem1, Frem2, Frg1, Frg2f1, Frmd4a, Frmd4b, Frmd5, Frmd6, Frmpd1, Frmpd4, Frs2, Frs3, Fry, Fryl, Fsbp,
Fscn1, Fst, Fstl1, Fstl5, Fth1, Ftl1, Fto, Ftsj1, Ftsj3, Fubp1, Fubp3, Fuca1, Fuca2, Fundc2, Fuom, Furin, Fus, Fut7, Fut8, Fv1, Fxr1, Fxr2, Fxyd3, Fxyd5, Fxyd7,
Fyb1, Fyco1, Fyn, Fyttd1, Fzd2, Fzd3, Fzd4, Fzd5, Fzd7, Fzd8, Fzd9, Fzr1, G2e3, G3bp1, G3bp2, G6pc3, Gaa, Gabarap, Gabarapl1, Gabarapl2, Gabbr1, Gabpa, Gabpb2, Gabra1, Gabra2,
Gabra4, Gabrb1, Gabrd, Gabrg3, Gad1, Gad2, Gadd45a, Gadd45b, Gadd45g, Gak, Gal3st2, Gale, Galk2, Galns, Galnt1, Galnt11, Galnt12, Galnt2, Galnt3, Galnt4, Galnt6, Galr1, Galr3, Galt, Gamt,
Gan, Ganab, Ganc, Gapdh, Gapvd1, Gar1, Garem2, Garin1a, Garin3, Garin5a, Garnl3, Garre1, Gars1, Gart, Gas2, Gas2l3, Gas7, Gast, Gata1, Gata2, Gata3, Gata3un, Gata4, Gatad1, Gatad2a,
Gatb, Gatc, Gatd3a, Gatm, Gba1, Gba2, Gbe1, Gbf1, Gbgt1, Gbp10, Gbp2, Gbp4, Gbp5, Gbp6, Gbp7, Gbp8, Gbp9, Gcat, Gcc1, Gcc2, Gcdh, Gcfc2, Gcgr, Gch1, Gchfr,
Gck, Gclc, Gclm, Gcn1, Gcnt1, Gcnt2, Gcnt7, Gdap2, Gde1, Gdf1, Gdf15, Gdf2, Gdf9, Gdi1, Gdi2, Gdpd3, Gdpd4, Gdpd5, Gdpgp1, Gem, Gemin4, Gemin5, Gemin7, Gemin8, Gen1,
Get3, Get4, Gfer, Gfi1b, Gfm1, Gfm2, Gfod1, Gfod2, Gfpt1, Gfra1, Gfra4, Gfus, Gga1, Gga2, Gga3, Ggact, Ggct, Ggcx, Ggh, Ggn, Ggnbp1, Ggnbp2, Ggps1, Ggt1, Ggt7,
Ggta1, Gh, Ghdc, Ghitm, Ghr, Ghrh, Gid4, Gid8, Gigyf2, Gimap1, Gimap4, Gimap5, Gimap6, Gimap8, Gimap9, Gin1, Gins1, Gins2, Gins3, Gins4, Gipc1, Gipc2, Git1, Git2, Gja4,
Gja5, Gja8, Gjb3, Gjb5, Gjc1, Gk, Gk5, Gkap1, Gkn1, Gla, Glb1, Glb1l, Glcci1, Glce, Gle1, Gli2, Glipr1, Glipr1l1, Glipr2, Glis1, Glis3, Glmn, Glmp, Glo1, Glp2r,
Glrp1, Glrx2, Glrx3, Glrx5, Gls, Gls2, Glt28d2, Glt8d1, Glud1, Glul, Glyatl3, Glyr1, Gm10190, Gm10271, Gm10384, Gm10392, Gm10428, Gm10447, Gm10491, Gm10604, Gm10643, Gm10644, Gm10684, Gm10699, Gm10715,
Gm10717, Gm10719, Gm10720, Gm10722, Gm10762, Gm10800, Gm10837, Gm10964, Gm11037, Gm11149, Gm11168, Gm11175, Gm11983, Gm128, Gm12830, Gm13274, Gm13283, Gm13287, Gm13547, Gm14137, Gm14214, Gm14322, Gm14401, Gm14569, Gm16181,
Gm16253, Gm17304, Gm17324, Gm17374, Gm17472, Gm17482, Gm17542, Gm17571, Gm17606, Gm17662, Gm20390, Gm20403, Gm20422, Gm20431, Gm20441, Gm20458, Gm20479, Gm20503, Gm20517, Gm20518, Gm20532, Gm20537, Gm20661, Gm20662, Gm20683,
Gm20695, Gm21738, Gm21974, Gm21981, Gm21985, Gm21992, Gm2237, Gm26566, Gm26596, Gm26620, Gm2663, Gm26920, Gm26938, Gm27021, Gm27029, Gm28036, Gm28042, Gm28043, Gm28047, Gm28051, Gm28557, Gm29094, Gm29427, Gm29609, Gm3336,
Gm3604, Gm3625, Gm3646, Gm3667, Gm37240, Gm37988, Gm42421, Gm42688, Gm42791, Gm42878, Gm42957, Gm43302, Gm43518, Gm43552, Gm43720, Gm43738, Gm4861, Gm49486, Gm49948, Gm5105, Gm5111, Gm5141, Gm5148, Gm5269, Gm527,
Gm5444, Gm5447, Gm5464, Gm5468, Gm5475, Gm5600, Gm5617, Gm5938, Gm6020, Gm614, Gm6569, Gm6658, Gm7008, Gm7945, Gm8369, Gm9611, Gm973, Gm9758, Gm9776, Gm9903, Gm9922, Gm9945, Gm9949, Gm9955, Gmcl1,
Gmds, Gmeb1, Gmeb2, Gmfb, Gmfg, Gmip, Gmnn, Gmppa, Gmpr, Gmpr2, Gmps, Gna11, Gna12, Gna13, Gna15, Gnai1, Gnai2, Gnao1, Gnaq, Gnas, Gnat1, Gnat2, Gnaz, Gnb1, Gnb1l,
Gnb2, Gne, Gng10, Gng12, Gng13, Gng2, Gng4, Gng5, Gngt2, Gnl1, Gnl2, Gnl3, Gnl3l, Gnpat, Gnpda1, Gnpnat1, Gnptab, Gnptg, Gns, Golga1, Golga2, Golga3, Golga4, Golga5, Golga7,
Golgb1, Golim4, Golm1, Golm2, Golph3l, Golt1a, Golt1b, Gon7, Gopc, Gorasp1, Gorasp2, Gosr1, Gosr2, Got1, Got1l1, Got2, Gp1ba, Gp1bb, Gp2, Gp5, Gpa33, Gpaa1, Gpalpp1, Gpam, Gpank1,
Gpat3, Gpat4, Gpatch11, Gpatch2, Gpatch4, Gpatch8, Gpbp1, Gpbp1l1, Gpc1, Gpc2, Gpcpd1, Gpd1l, Gpd2, Gphn, Gphr, Gpi1, Gpkow, Gpld1, Gpm6b, Gpn1, Gpn3, Gpnmb, Gpr108, Gpr132, Gpr137,
Gpr137c, Gpr146, Gpr150, Gpr153, Gpr155, Gpr15lg, Gpr162, Gpr171, Gpr174, Gpr176, Gpr179, Gpr18, Gpr183, Gpr19, Gpr25, Gpr3, Gpr4, Gpr45, Gpr55, Gpr6, Gpr65, Gpr68, Gpr83, Gpr87, Gprasp1,
Gprasp2, Gprasp3, Gprc5a, Gprc5d, Gprin1, Gprin2, Gprin3, Gps1, Gps2, Gpsm1, Gpsm2, Gpt2, Gpx1, Gpx2, Gpx4, Gramd1a, Gramd1b, Gramd2a, Gramd4, Grap, Grap2, Grb10, Grb14, Grb2, Grb7,
Grcc10, Greb1, Greb1l, Grep1, Grhpr, Gria2, Gria3, Grik4, Grin1, Grin2c, Grin3b, Grk2, Grk4, Grk5, Grm2, Grm6, Grm7, Grm8, Grn, Grpel1, Grpel2, Grpr, Grsf1, Grwd1, Gsdma3,
Gsdmc, Gsdme, Gse1, Gsg1, Gsk3a, Gsk3b, Gskip, Gsn, Gsr, Gss, Gstcd, Gstm1, Gstm6, Gsto1, Gsto2, Gstp1, Gstp3, Gstt2, Gstt3, Gstz1, Gsx1, Gsx2, Gtf2a1, Gtf2a2, Gtf2e1,
Gtf2e2, Gtf2f1, Gtf2f2, Gtf2h1, Gtf2h2, Gtf2h3, Gtf2h4, Gtf2h5, Gtf2i, Gtf2ird1, Gtf2ird2, Gtf3a, Gtf3c1, Gtf3c2, Gtf3c4, Gtf3c5, Gtpbp1, Gtpbp10, Gtpbp2, Gtpbp3, Gtpbp4, Gtpbp6, Guca1b, Gucd1, Gucy1a1,
Gucy1a2, Gucy1b1, Gucy2g, Guk1, Gulo, Gulp1, Gusb, Gxylt1, Gyg1, Gypa, Gypc, Gzf1, Gzma, Gzmb, Gzmd, Gzme, Gzmf, Gzmg, Gzmm, H13, H1f10, H1f3, H1f4, H1f8, H2-Ab1,
H2-D1, H2-DMb2, H2-K1, H2-Oa, H2-Q10, H2-Q4, H2-Q6, H2-T24, H2-T5, H2ac11, H2ac13, H2ac15, H2ac18, H2ac20, H2ac22, H2ac23, H2ac25, H2ac4, H2ac6, H2ac7, H2ac8, H2az1, H2az2, H2bc21, H2bc22,
H2bc27, H2bc3, H2bc4, H2bc7, H2bc9, H3-3a, H3c1, H3c2, H4c1, H60c, H6pd, Habp4, Hacd1, Hacd3, Hace1, Hacl1, Hacl2, Hadh, Hadha, Hadhb, Hagh, Haghl, Hal, Hamp, Hao2,
Hap1, Hapln2, Harbi1, Hars1, Hars2, Has1, Hat1, Haus1, Haus2, Haus3, Haus4, Haus6, Haus8, Havcr2, Hax1, Hbb-bh1, Hbb-y, Hbegf, Hbp1, Hbs1l, Hccs, Hcfc1, Hcfc1r1, Hcfc2, Hck,
Hcls1, Hcn3, Hcst, Hdac1, Hdac10, Hdac4, Hdac5, Hdac6, Hdac7, Hddc2, Hddc3, Hdgf, Hdgfl2, Hdgfl3, Hdhd2, Hdhd3, Hdlbp, Heatr3, Heatr5a, Heatr6, Hebp1, Hectd1, Hectd3, Hectd4, Hecw2,
Heg1, Helb, Hells, Helq, Helz, Hemgn, Hemk2, Henmt1, Hepacam2, Herc1, Herc2, Herc3, Herc4, Herpud1, Herpud2, Hes1, Hes2, Hes6, Hexa, Hexb, Hexd, Hexim1, Hexim2, Hey2, Heyl,
Hfe, Hfm1, Hgf, Hgfac, Hgh1, Hgs, Hgsnat, Hhat, Hhex, Hhipl1, Hhipl2, Hibadh, Hibch, Hic1, Hic2, Hid1, Hif1a, Hif1an, Hif3a, Higd1a, Higd2a, Hikeshi, Hilpda, Hinfp, Hint1,
Hint2, Hint3, Hip1, Hip1r, Hipk1, Hipk2, Hira, Hirip3, Hist1h2ap, Hivep1, Hivep2, Hivep3, Hjurp, Hk1, Hk2, Hk3, Hlcs, Hlf, Hltf, Hlx, Hmbox1, Hmbs, Hmces, Hmcn1, Hmcn2,
Hmg20b, Hmga1, Hmga2, Hmgb1, Hmgb2, Hmgb3, Hmgcl, Hmgcr, Hmgcs1, Hmgn1, Hmgn2, Hmgxb3, Hmgxb4, Hmmr, Hmox1, Hmx2, Hmx3, Hnf1a, Hnf1b, Hnmt, Hnrnpa0, Hnrnpa1, Hnrnpa2b1, Hnrnpa3, Hnrnpd,
Hnrnpdl, Hnrnpf, Hnrnph1, Hnrnph2, Hnrnph3, Hnrnpk, Hnrnpl, Hnrnpll, Hnrnpm, Hnrnpr, Hnrnpu, Hnrnpul2, Hoga1, Homer1, Homer2, Homer3, Hook1, Hook2, Hook3, Hopx, Hoxa1, Hoxa4, Hoxa7, Hoxa9, Hoxb13,
Hoxb2, Hoxb3, Hoxb6, Hoxc10, Hoxc11, Hoxc13, Hoxc4, Hoxc5, Hoxc6, Hoxd12, Hoxd3, Hoxd4, Hp1bp3, Hpca, Hpcal1, Hpcal4, Hpd, Hpf1, Hpgd, Hpgds, Hpn, Hprt1, Hps1, Hps3, Hps4,
Hps5, Hps6, Hpse, Hpse2, Hrh3, Hrob, Hs1bp3, Hs2st1, Hs6st1, Hs6st3, Hsbp1, Hsbp1l1, Hscb, Hsd11b1, Hsd11b2, Hsd17b10, Hsd17b11, Hsd17b12, Hsd17b14, Hsd17b2, Hsd17b3, Hsd17b4, Hsd17b7, Hsd17b8, Hsdl1,
Hsdl2, Hsf1, Hsf2, Hsf3, Hsp90aa1, Hsp90ab1, Hsp90b1, Hspa14, Hspa1b, Hspa2, Hspa4, Hspa4l, Hspa5, Hspa8, Hspa9, Hspb6, Hspb7, Hspbap1, Hspd1, Hspe1, Hspg2, Hsph1, Htatsf1, Htr1d, Htr2a,
Htr5a, Htr6, Htr7, Htra2, Htra4, Hus1, Huwe1, Hyal1, Hyal2, Hycc1, Hycc2, Hydin, Hyi, Hykk, Hyls1, Hyou1, Hypk, Iapp, Iars1, Iars2, Iba57, Ibtk, Ica1, Icam1, Icam2,
Icam5, Ice1, Ice2, Icmt, Icos, Id1, Id2, Id3, Ide, Idh1, Idh2, Idh3a, Idh3b, Idh3g, Idi1, Idnk, Ido1, Ido2, Idua, Ier3, Ier3ip1, Ier5, Iffo1, Ifi213, Ifi30,
Ifi35, Ifi47, Ifit1, Ifit1bl1, Ifit1bl2, Ifitm10, Ifitm3, Ifnab, Ifnar1, Ifnar2, Ifngr2, Ifnk, Ifnlr1, Ifrd1, Ifrd2, Ift122, Ift140, Ift172, Ift20, Ift25, Ift27, Ift46, Ift52, Ift54, Ift57,
Ift70b, Ift74, Ift80, Ift81, Ift88, Iftap, Igbp1, Igf1, Igf1r, Igf2, Igf2bp1, Igf2bp2, Igf2bp3, Igf2r, Igfals, Igfbp2, Igfbp4, Igflr1, Igfn1, Igha, Ighd1-1, Ighmbp2, Ighv1-24, Ighv1-49, Ighv1-54,
Ighv1-62-2, Ighv14-4, Ighv2-9-1, Ighv3-6, Igkc, Igkv10-95, Igkv10-96, Igkv11-125, Igkv12-44, Igkv12-89, Igkv14-111, Igkv14-126, Igkv14-130, Igkv19-93, Igkv2-109, Igkv2-112, Igkv3-7, Igkv4-80, Igkv5-43, Igkv6-13, Igkv7-33, Igkv8-28, Igsf5, Igsf6, Igsf8,
Igsf9, Igtp, Ihh, Ik, Ikbip, Ikbkb, Ikzf2, Ikzf3, Ikzf4, Ikzf5, Il10rb, Il11ra1, Il12a, Il12rb1, Il12rb2, Il13ra1, Il15ra, Il16, Il17f, Il17rb, Il17re, Il18bp, Il18r1, Il18rap, Il1r1,
Il1r2, Il1rap, Il1rl1, Il1rn, Il2, Il21, Il21r, Il23a, Il24, Il27, Il27ra, Il2ra, Il2rb, Il2rg, Il31, Il36a, Il3ra, Il4, Il4i1, Il4ra, Il6ra, Il6st, Il7r, Il9r, Ildr2,
Ilf3, Ilk, Ilkap, Ilrun, Immp1l, Immp2l, Immt, Impa1, Impa2, Impdh1, Impdh2, Inafm1, Inafm2, Incenp, Inf2, Ing1, Ing2, Ing3, Ing4, Ing5, Inha, Inhba, Inhbc, Inhca, Inip,
Inka1, Ino80, Ino80c, Ino80e, Inpp1, Inpp4a, Inpp4b, Inpp5a, Inpp5b, Inpp5d, Inpp5e, Inpp5f, Inpp5k, Inppl1, Insig1, Insig2, Insl3, Insm1, Insm2, Insr, Insrr, Ints1, Ints10, Ints11, Ints12,
Ints13, Ints14, Ints2, Ints3, Ints4, Ints5, Ints6, Ints7, Ints8, Ints9, Invs, Ip6k1, Ip6k2, Ip6k3, Ipo11, Ipo13, Ipo4, Ipo5, Ipo7, Ipo8, Ipo9, Ipp, Iqank1, Iqcb1, Iqcc,
Iqce, Iqcg, Iqch, Iqck, Iqgap1, Iqgap2, Iqgap3, Iqsec1, Irag1, Irag2, Irak1bp1, Irak2, Irak3, Irak4, Ireb2, Irf1, Irf2, Irf2bp1, Irf2bp2, Irf2bpl, Irf3, Irf5, Irf6, Irf7, Irf8,
Irf9, Irgm2, Irgq, Irs1, Irs2, Irx2, Isca1, Isca2, Iscu, Isg20, Isl2, Islr, Islr2, Ism1, Ism2, Isoc1, Isoc2b, Ist1, Isy1, Itfg1, Itfg2, Itga2, Itga2b, Itga4, Itga6,
Itga7, Itga9, Itgae, Itgal, Itgam, Itgav, Itgax, Itgb1, Itgb1bp1, Itgb1bp2, Itgb2, Itgb3, Itgb3bp, Itgb4, Itgb6, Itgb8, Itgbl1, Itih3, Itih4, Itih5, Itk, Itm2a, Itm2c, Itpk1, Itpka,
Itpkc, Itpr1, Itpr2, Itpr3, Itprid2, Itprip, Itpripl1, Itpripl2, Itsn1, Ivns1abp, Izumo1, Izumo1r, Izumo4, Jade1, Jade2, Jade3, Jagn1, Jak1, Jak2, Jak3, Jakmip1, Jakmip2, Jakmip3, Jam2, Jaml,
Jarid2, Jazf1, Jcad, Jdp2, Jhy, Jkamp, Jmjd1c, Jmjd4, Jmjd6, Jmjd7, Jmy, Josd1, Jph1, Jpt1, Jsrp1, Jtb, Junb, Jund, Jup, Kalrn, Kank2, Kank3, Kansl1, Kansl2, Kansl3,
Kantr, Kash5, Kat14, Kat2b, Kat5, Kat6a, Kat6b, Kat7, Kat8, Katna1, Katnal1, Katnal2, Katnb1, Katnbl1, Katnip, Kazald1, Kazn, Kbtbd11, Kbtbd12, Kbtbd2, Kbtbd3, Kbtbd4, Kbtbd6, Kbtbd7, Kcmf1,
Kcna1, Kcna10, Kcna2, Kcna3, Kcna4, Kcna7, Kcnab1, Kcnab2, Kcnab3, Kcnb1, Kcnc1, Kcnd3, Kcng3, Kcnh4, Kcnip2, Kcnj1, Kcnj11, Kcnj14, Kcnj15, Kcnj16, Kcnj3, Kcnj4, Kcnj8, Kcnj9, Kcnk1,
Kcnk10, Kcnk12, Kcnk5, Kcnk6, Kcnk7, Kcnn1, Kcnn2, Kcnn4, Kcnq1, Kcnq2, Kcnq4, Kcnq5, Kcnt1, Kcp, Kctd10, Kctd11, Kctd12, Kctd13, Kctd15, Kctd16, Kctd17, Kctd18, Kctd19, Kctd2, Kctd20,
Kctd4, Kctd5, Kctd6, Kctd7, Kctd9, Kdelr1, Kdelr2, Kdf1, Kdg4, Kdm1a, Kdm1b, Kdm2b, Kdm3a, Kdm3b, Kdm4a, Kdm4b, Kdm4c, Kdm4d, Kdm5a, Kdm5b, Kdm5c, Kdm6a, Kdm7a, Kdsr, Keap1,
Khdc4, Khdrbs1, Khdrbs2, Khk, Khnyn, Khsrp, Kiaa0100, Kiaa0895, Kiaa1522, Kidins220, Kif12, Kif13b, Kif14, Kif15, Kif16b, Kif17, Kif18a, Kif18b, Kif19a, Kif1a, Kif1b, Kif20a, Kif21b, Kif24, Kif26a,
Kif26b, Kif2a, Kif2c, Kif5a, Kif5b, Kif5c, Kif6, Kif7, Kif9, Kifap3, Kifbp, Kifc1, Kifc2, Kifc3, Kifc5b, Kin, Kirrel3, Kiss1, Kiss1r, Kit, Kiz, Klc1, Klc2, Klc3, Klc4,
Klf10, Klf11, Klf13, Klf15, Klf16, Klf3, Klf4, Klf7, Klf9, Klhdc1, Klhdc10, Klhdc2, Klhdc3, Klhdc4, Klhdc7b, Klhdc8a, Klhdc8b, Klhl10, Klhl11, Klhl12, Klhl15, Klhl17, Klhl18, Klhl2, Klhl20,
Klhl21, Klhl22, Klhl25, Klhl26, Klhl28, Klhl32, Klhl35, Klhl38, Klhl42, Klhl6, Klhl7, Klhl8, Klhl9, Klk14, Klk1b5, Klk8, Klk9, Klra4, Klrb1b, Klrb1c, Klrd1, Klrg1, Kmo, Kmt2a, Kmt2b,
Kmt2e, Kmt5a, Kmt5b, Kmt5c, Kncn, Kndc1, Knop1, Knstrn, Kntc1, Kpna1, Kpna2, Kpna3, Kpna4, Kpna6, Kpna7, Kpnb1, Kptn, Krabd3, Kras, Krcc1, Kremen1, Kri1, Krit1, Krr1, Krt12,
Krt13, Krt19, Krt222, Krt28, Krt31, Krt34, Krt7, Krt74, Krt75, Krt77, Krt80, Krtap1-4, Krtap10-34, Krtap12-1, Krtap19-1, Krtap2-20, Krtap28-13, Krtap3-2, Krtap31-2, Krtap31-3, Krtap6-3, Krtap9-21, Krtcap2, Krtcap3, Ksr1,
Ksr2, Kti12, Ktn1, Kxd1, Ky, Kyat1, Kynu, L1cam, L3hypdh, L3mbtl3, Lacc1, Lactb2, Lag3, Lair1, Lama2, Lama3, Lamb2, Lamb3, Lamc1, Lamc2, Lamc3, Lamp1, Lamp2, Lamp3, Lamtor1,
Lamtor2, Lamtor3, Lamtor4, Lamtor5, Lancl1, Lancl2, Lap3, Laptm4a, Laptm4b, Laptm5, Large1, Large2, Larp1, Larp1b, Larp4, Larp4b, Larp7, Lars1, Las1l, Lasp1, Lat, Lat2, Lats1, Lats2, Lbh,
Lbhd1, Lbhd2, Lbp, Lbr, Lbx2, Lca5, Lca5l, Lcat, Lce1a1, Lce1j, Lce1l, Lck, Lclat1, Lcmt2, Lcn6, Lcn8, Lcorl, Lcp1, Lcp2, Lct, Lctl, Ldah, Ldb1, Ldha, Ldhb,
Ldlr, Ldlrad4, Ldlrap1, Leap2, Lef1, Lefty1, Lefty2, Lekr1, Lelp1, Lemd3, Leng8, Leprot, Leprotl1, Letm1, Letm2, Letmd1, Lfng, Lgals1, Lgals12, Lgals3, Lgals3bp, Lgals8, Lgals9, Lgalsl, Lgi4,
Lgr4, Lgsn, Lhfpl2, Lhfpl6, Lhfpl7, Lhpp, Lhx1, Lhx2, Lhx3, Lias, Lif, Lig1, Lig3, Lig4, Lilra5, Lima1, Limch1, Lime1, Limk1, Limk2, Lims1, Lims2, Lin28a, Lin28b, Lin52,
Lin54, Lin7b, Lin9, Lingo1, Lingo2, Lingo3, Lingo4, Lins1, Lipe, Lipg, Liph, Lipm, Lipn, Lipt1, Litaf, Litafd, Lix1l, Lkaaear1, Llgl1, Llgl2, Llph, Lman1, Lmbr1, Lmbr1l, Lmbrd1,
Lmf1, Lmf2, Lmln, Lmna, Lmnb1, Lmnb2, Lmo2, Lmo4, Lmo7, Lmod3, Lmtk2, Lmtk3, Lnpep, Lnpk, Lnx1, Lnx2, Lonp1, Lonp2, Lonrf1, Lonrf3, Loxhd1, Loxl1, Loxl3, Loxl4, Lpar1,
Lpar2, Lpar3, Lpar5, Lpar6, Lpcat1, Lpcat3, Lpcat4, Lpgat1, Lpin1, Lpin2, Lpp, Lpxn, Lratd2, Lrba, Lrch1, Lrch3, Lrch4, Lrfn1, Lrfn2, Lrfn4, Lrif1, Lrig1, Lrig2, Lrmda, Lrp1,
Lrp10, Lrp11, Lrp12, Lrp2, Lrp2bp, Lrp4, Lrp5, Lrp6, Lrp8, Lrpap1, Lrpprc, Lrr1, Lrrc1, Lrrc10, Lrrc10b, Lrrc14, Lrrc19, Lrrc24, Lrrc25, Lrrc27, Lrrc28, Lrrc3, Lrrc32, Lrrc36, Lrrc39,
Lrrc3c, Lrrc40, Lrrc41, Lrrc42, Lrrc46, Lrrc47, Lrrc51, Lrrc58, Lrrc59, Lrrc63, Lrrc66, Lrrc71, Lrrc74b, Lrrc8a, Lrrc8b, Lrrc8c, Lrrc8d, Lrrcc1, Lrrfip1, Lrrfip2, Lrriq3, Lrrk1, Lrrk2, Lrsam1, Lrtm2,
Lrwd1, Lsg1, Lsm1, Lsm10, Lsm11, Lsm12, Lsm14a, Lsm14b, Lsm2, Lsm3, Lsm4, Lsm7, Lsp1, Lss, Lst1, Lta4h, Ltb, Ltb4r1, Ltbp1, Ltbp2, Ltbp4, Ltbr, Ltf, Ltk, Ltn1,
LTO1, Ltv1, Luc7l2, Luc7l3, Lurap1, Luzp1, Lxn, Ly6a, Ly6e, Ly6f, Ly6g2, Ly6g5b, Ly6g6c, Ly6g6d, Ly6k, Ly75, Ly86, Ly9, Ly96, Lyar, Lyg1, Lyl1, Lyn, Lypd2, Lypd3,
Lypd5, Lypd6, Lypla1, Lypla2, Lyrm1, Lyrm2, Lyrm4, Lyrm7, Lyrm9, Lyset, Lysmd1, Lysmd2, Lysmd3, Lysmd4, Lyst, Lyve1, Lyzl1, Lyzl4, Lzic, Lztfl1, Lztr1, Lzts2, Lzts3, M1ap, M6pr,
Mab21l1, Mab21l3, Macf1, Macir, Maco1, Macrod1, Macrod2, Macroh2a1, Mad1l1, Mad2l1, Mad2l2, Madd, Maea, Maf, Maf1, Mafa, Mafb, Maff, Mafg, Mafk, Mag, Magea14, Mageb3, Maged1, Magi3,
Magohb, Magt1, Maip1, Mak16, Mall, Malsu1, Malt1, Mamdc4, Maml1, Maml2, Man1a, Man1a2, Man1b1, Man1c1, Man2a1, Man2a2, Man2b1, Man2b2, Man2c1, Manba, Manbal, Manf, Mansc1, Maoa, Map10,
Map1a, Map1b, Map1lc3a, Map1lc3b, Map2k1, Map2k2, Map2k3, Map2k4, Map2k5, Map2k6, Map2k7, Map3k1, Map3k10, Map3k12, Map3k14, Map3k2, Map3k20, Map3k3, Map3k4, Map3k5, Map3k6, Map3k7, Map3k8, Map3k9, Map4,
Map4k1, Map4k2, Map4k3, Map4k4, Map4k5, Map6, Map7, Map7d2, Map9, Mapda, Mapk1, Mapk10, Mapk11, Mapk12, Mapk13, Mapk14, Mapk1ip1, Mapk1ip1l, Mapk3, Mapk6, Mapk7, Mapk8, Mapk8ip1, Mapk8ip3, Mapk9,
Mapkap1, Mapkapk3, Mapkapk5, Mapkbp1, Mapre2, Mapre3, Marchf10, Marchf11, Marchf2, Marchf5, Marchf6, Marchf8, Marchf9, Marcksl1, Marf1, Mark1, Mark2, Mark3, Mars1, Mars2, Marveld1, Marveld2, Marveld3, Maskbp3, Masp2,
Mast1, Mast2, Mast4, Mastl, Mat2b, Matcap1, Matk, Matn4, Matr3, Mau2, Mavs, Max, Mbd2, Mbd3, Mbd4, Mbd5, Mbd6, Mbip, Mblac1, Mblac2, Mbnl1, Mboat2, Mbp, Mbtd1, Mbtps1,
Mbtps2, Mc1r, Mc5r, Mcam, Mcat, Mcc, Mccc2, Mcee, Mcf2l, Mcfd2, Mcidas, Mcm2, Mcm3, Mcm4, Mcm6, Mcm7, Mcm8, Mcmbp, Mcoln1, Mcoln2, Mcoln3, Mcph1, Mcrip1, Mctp2, Mcu,
Mcur1, Mdc1, Mdfic, Mdga1, Mdh1, Mdh1b, Mdm2, Mdm4, Mdn1, Me2, Me3, Mea1, Meaf6, Meak7, Mecom, Mecr, Med1, Med10, Med11, Med12, Med12l, Med13, Med13l, Med14, Med15,
Med17, Med18, Med19, Med20, Med21, Med22, Med24, Med26, Med28, Med29, Med30, Med31, Med4, Med6, Med7, Med8, Med9, Medag, Mef2a, Mef2b, Mef2c, Mef2d, Megf10, Megf11, Megf6,
Megf8, Megf9, Mei1, Meig1, Meiob, Meioc, Meiosin, Meis1, Meis3, Melk, Memo1, Men1, Mep1a, Mepce, Mertk, Mesd, Mesp1, Mesp2, Met, Metap1, Metap1d, Metap2, Metrnl, Mettl1, Mettl13,
Mettl14, Mettl15, Mettl16, Mettl17, Mettl18, Mettl2, Mettl21a, Mettl21c, Mettl22, Mettl23, Mettl25, Mettl25b, Mettl26, Mettl27, Mettl28, Mettl3, Mettl4, Mettl5, Mettl8, Mex3a, Mex3b, Mex3c, Mex3d, Mfap1a, Mfap1b,
Mfap3, Mfap4, Mff, Mfge8, Mfhas1, Mfn1, Mfn2, Mfng, Mfsd1, Mfsd11, Mfsd12, Mfsd2a, Mfsd2b, Mfsd6, Mga, Mgam, Mgarp, Mgat1, Mgat2, Mgat3, Mgat4a, Mgat4b, Mgat5, Mgat5b, Mgll,
Mgme1, Mgmt, Mgrn1, Mgst1, Mgst2, Mgst3, Mia2, Mia3, Mib1, Mib2, Mical1, Mical3, Micall2, Micos10, Micos13, Micu1, Micu2, Micu3, Mid1, Mid1ip1, Mid2, Mideas, Midn, Mief1, Mief2,
Mien1, Mier1, Mier2, Mier3, Mif, Mif4gd, Miga1, Miga2, Miip, Milr1, Mims1, Mims2, Minar1, Mindy1, Mindy2, Mindy3, Mindy4b-ps, Mink1, Mios, Mipep, Mipol1, Mis18a, Mis18bp1, Misfa, Misp3,
Mitd1, Mitf, Mix23, Mki67, Mkks, Mkln1, Mknk1, Mknk2, Mkrn1, Mkrn2, Mks1, Mkx, Mlana, Mlec, Mlf2, Mlh1, Mlh3, Mlip, Mlkl, Mllt1, Mllt10, Mllt11, Mllt3, Mllt6, Mlx

Transcription factor: Bhlhe40 (basic helix-loop-helix family, member e40)
